Gene set: nuclear inclusion body
Species: Homo sapiens
Database: Harmonizome dataset GO Cellular Component Annotations 2025
Description: An intranuclear focus at which aggregated proteins have been sequestered. (Gene Ontology, GO_0042405)
Link: http://amigo.geneontology.org/amigo/term/GO:0042405
Set type: cellular component
Association: gene-cellular component associations from curated gene annotations
Measurement: association by literature curation

Genes (11):
- STUB1 (STIP1 homology and U-box containing protein 1)
- RAD18 (RAD18 E3 ubiquitin protein ligase)
- SLF1 (SMC5/6 complex localization factor 1)
- TPR (translocated promoter region, nuclear basket protein)
- NUP153 (nucleoporin 153)
- ATXN3 (ataxin 3)
- ATXN1 (ataxin 1)
- RANBP2 (RAN binding protein 2)
- NUP98 (nucleoporin 98 and 96 precursor)
- PABPN1 (poly(A) binding protein nuclear 1)
- ARTN (artemin)
